hypertrophic cardiomyopathy 9
Drosophila melanogaster, Alliance of Genome Resources disease annotations

A familial hypertrophic cardiomyopathy that has material basis in heterozygous mutation in the TTN gene on chromosome 2q31.

Identifier: DOID:0110315
Synonyms: cardiomyopathy, familial hypertrophic, 9; CMH9
Parent terms: is a familial hypertrophic cardiomyopathy
Evidence codes: IEA electronic annotation

Associated genes (1):
- bt (bent): implicated via orthology, IEA based on TTN (Hsa)
